Set: MP_SHORT_PERINEUM
Species: Mus musculus
Database: MSigDB 2026.2.Mm, Mammalian Phenotype Ontology
Description: reduced length of the area between the genital organs and the anus that lies beneath the pelvic diaphragm
Exact source: MP:0003550

Members (9):
Foxp3 Hoxa10 Leat1 Tac2 Hoxa13 Gata5 Ar Hmga2 Wdr11
